# negative regulation of MyD88-independent toll-like receptor signaling pathway

Organism: Homo sapiens
Source: Gene Ontology annotations
Aspect: biological process
Evidence codes: IEA electronic annotation

Any process that stops, prevents, or reduces the frequency, rate, or extent of MyD88-independent toll-like receptor signaling pathway.

Genes annotated directly (1):
- SARM1 (sterile alpha and TIR motif containing 1): involved in, IEA

Identifier: GO:0034128
Synonyms: negative regulation of MyD88-independent TLR signaling pathway; negative regulation of MyD88-independent toll-like receptor signalling pathway
Parent terms: is a negative regulation of toll-like receptor signaling pathway; is a regulation of MyD88-independent toll-like receptor signaling pathway
Regulates: negatively regulates MyD88-independent toll-like receptor signaling pathway
